Organism: Mus musculus
Source: miEAA, NPInter mature

microRNAs (6):
mmu-miR-15a-3p, mmu-miR-15b-3p, mmu-miR-1938, mmu-miR-298-5p, mmu-miR-377-3p, mmu-miR-497a-5p

microRNA set: Gpld1
